# monocyte chemotaxis

Organism: Sus scrofa
Source: Gene Ontology annotations
Aspect: biological process
Evidence codes: IEA electronic annotation; ISS sequence or structural similarity

The movement of a monocyte in response to an external stimulus.

Genes annotated directly (2):
- ANXA1 (annexin A1): involved in, IEA; ISS
- CCL3L1 (chemokine (C-C motif) ligand 3-like 1): involved in, ISS

Genes annotated directly: involved in, IEA (9):
PTPRO, CCR1, MSMP, GPR35, TNFSF11, PDGFB, FLT1, CCL2, CCL26

Identifier: GO:0002548
Parent terms: is a leukocyte chemotaxis; is a mononuclear cell migration; is a myeloid leukocyte migration
